FOXO1 (forkhead box O1)
Homo sapiens, ChEA3 tissue library, breast

Content: genes co-expressed with the factor in samples of this tissue

Co-expressed genes (300):
KLF9, TIMP4, RGCC, GPR146, APLNR, FOXN3, RP11-134L4.2, SNRK, PDK4, JUND, OR5AO1P, RP11-713P14.1, GIP, IGF1, RIN3, UNC93A, IGHV8-51-1, RP11-25J3.2, TGFBR3, MEOX2, SVEP1, SPRY1, ITIH5, ECM2, ZBTB16,
OLFML1, DUSP1, PPP1R2C, DLC1, CALHM5, EGFLAM, RP11-45P15.2, GSN, CPXCR1, UTF1, ADAMTS5, CELF2, PLPP3, LRRC70, TBX15, EBF1, ZYG11B, GNG2, ARHGAP9, CENPVL3, SSPN, DCN, LAMA2, RPSAP6, FAM86GP,
PLSCR4, KCTD12, RP11-60C6.5, SERPING1, SERPINF1, TSPYL2, EIF4E2P1, RP11-612J15.3, IGHVII-51-2, HCG19P, CHL1, CTB-47B8.5, AC009892.5, CALCRL, CFD, RP11-467P22.5, RP11-750I4.2, CEACAMP1, RP11-524L6.3, AC079325.5, CTB-83J4.3, RP11-101E5.2, OR4B2P, SLIT3, RPL7L1P7,
ARAFP1, RP11-529O20.2, CRYGA, NUTF2P2, RP11-107P7.2, CCNL2P1, CER1, SLC2AXP1, DUSP12P1, RFPL4AP5, MTCL1P1, LINC00265-3P, IL17A, CPM, AC024082.3, AC007253.1, FYN, RP11-419N10.5, TRBV5-8, SSU72L3, CDRT15P5, POLD2P1, ELOCP23, RP11-104D21.1, GALNT15,
RP11-149P14.1, CTC-459F4.7, CTC-457E21.4, ACTN4P1, RP11-109N23.1, RP13-225O21.5, OR4C15, RPL21P8, SMIM23, DPT, RP11-656A10.1, RPL7P52, CTD-2230M5.3, LRP1, UBL5P3, CTD-2526L21.2, OR4A13P, EIF4BP1, CST8, RP11-346J10.2, SAP18P1, ADH1B, SLC25A1P3, KRTAP13-5P, SSU72L4,
AC097359.2, PTPRB, PLEKHO2, MLN, CTB-52I2.3, SAMSN1, BRD7P5, AL591704.9, RP11-327P2.7, RGL1, FOXS1, AC130464.1, CTC-457E21.5, EEF1GP6, OR2A15P, MSRB3, TTC24, TRBV12-2, AC008984.5, FERD3L, FAM170A, EPAS1, RP11-61D1.3, TPMTP4, VN1R34P,
DEFA11P, RBMX2P1, OR52E3P, SPATA31A6, NOS2P2, S1PR1, PER1, AC105052.1, KRT16P1, NAT8, RP11-448N11.1, APOLD1, RP3-388M5.8, MAOA, XIRP1, LHFPL6, RP11-1259L22.2, PRSS44P, CD36, C1R, RP11-983C2.1, MFAP4, RTL3, FBLN1, KLF6,
OR10G9, INSYN2B, ABCA6, SPARCL1, LIFR, OR4C16, RP11-40H20.5, CREBRF, RP11-82K18.2, POLR2J2, DEFB135, ATP1A2, OR1AA1P, HSPA12B, JAM2, ARRB2, RP11-455J15.1, GOLGA8G, RP11-169D4.3, PHLDB3, AKAP14, KLF13, AC083760.1, DIPK2B, PLPP1,
RP11-7G12.2, PIK3R1, GOLGA8UP, ZFP36L2, RP11-701B6.1, LDB2, VN1R8P, HMGN2P41, LYVE1, CD34, RPL7P40, ANGPTL2, TFAP2E, FBLN5, RP11-241N4.2, NUTF2P6, GOLGA8F, VSIR, RP11-98L5.4, EVC2, ACACB, CCDC80, MRPL51P2, ARL2BPP4, SLAMF6P1,
RP5-890O15.3, RP11-451H23.2, LMOD1, IFNA17, TNS1, PSMA8, FLI1, ADGRL4, OR2J4P, DEPP1, OR4F8P, IGHV3OR16-13, GIMAP6, MTND1P22, TCF4, GABARAPL1, GUSBP8, PNRC1, PECAM1, CLEC1A, PDGFD, EMP1, GS1-466O4.5, OR11K1P, ACP7,
FAM13A, GALNT16, RP11-493E3.2, FILIP1L, IMMP1LP1, IGHV3-52, FAM187B, LILRB5, ABCD2, FMO2, TUB, PHLDB1, HNRNPA3P13, RP11-272L13.2, ISL1, RBMXP2, BIN2P2, ADAM20, INCA1, RPL21P126, PNPT1P1, RPLP0P11, GIMAP8, HCFC2P1, RPS10P21,
ALDH1A2, RP11-524L6.2, RP11-429H5.1, AC004953.1, RP11-476B13.2, SOX7, CD93, TEK, RP11-136I13.2, ATP5PBP2, TCEAL5, KRT16P3, AC005477.1, TNFRSF1B, TXNIP, ITGA1, BCO1, EDNRB, FZD4, PALMD, HMGB1P48, RBMS1, CTRC, TLN2, LY6G5C
